# positive regulation of mitotic centrosome separation

Organism: Drosophila melanogaster
Source: Gene Ontology annotations
Aspect: biological process
Evidence codes: IMP mutant phenotype

Any process that activates or increases the frequency, rate or extent of centrosome separation.

Genes annotated directly (1):
- Dhc64C (Dynein heavy chain 64C): involved in, IMP PMID:15569709

Identifier: GO:0046604
Synonyms: up regulation of mitotic centrosome separation; up-regulation of mitotic centrosome separation; upregulation of mitotic centrosome separation
Parent terms: is a regulation of mitotic centrosome separation; is a positive regulation of cell cycle process
Regulates: positively regulates mitotic centrosome separation
